# marginal zone lymphoma

Organism: Danio rerio
Source: Alliance of Genome Resources disease annotations
Evidence codes: IEA electronic annotation

A B-cell lymphoma arising from the marginal zone of lymphoid tissues that is characterized by the presence of small to medium sized atypical lymphocytes.

Associated genes (9):
- mhc2d8.45b1 (major histocompatibility complex class II d8.45b1): implicated via orthology, IEA based on HLA-DQB1 (Hsa)
- mhc2daa (major histocompatibility complex class II DAA gene): implicated via orthology, IEA based on HLA-DQA1 (Hsa)
- mhc2dab (major histocompatibility complex class II DAB gene): implicated via orthology, IEA based on HLA-DQB1 (Hsa)
- mhc2dbb (major histocompatibility complex class II DBB gene): implicated via orthology, IEA based on HLA-DQB1 (Hsa)
- mhc2dcb (major histocompatibility complex class II DCB gene): implicated via orthology, IEA based on HLA-DQB1 (Hsa)
- mhc2dga (major histocompatibility complex class II DGA gene): implicated via orthology, IEA based on HLA-DQA1 (Hsa)
- mhc2dgb (major histocompatibility complex class II DGB gene): implicated via orthology, IEA based on HLA-DQB1 (Hsa)
- si:busm1-194e12.8 (si:busm1-194e12.8): implicated via orthology, IEA based on HLA-DQA1 (Hsa)
- zgc:123107 (zgc:123107): implicated via orthology, IEA based on HLA-DQA1 (Hsa)

Further genes annotated to more specific terms (6):
- bcl10 (BCL10 immune signaling adaptor)
- birc2 (baculoviral IAP repeat containing 2)
- cd79b (CD79b molecule, immunoglobulin-associated beta)
- cxcr4a (C-X-C motif chemokine receptor 4a)
- cxcr4b (C-X-C motif chemokine receptor 4b)
- malt1 (MALT paracaspase 1)

Identifier: DOID:0050748
Synonyms: marginal zone B-cell lymphoma
Parent terms: is a B-cell lymphoma
Child terms with annotated genes: splenic marginal zone lymphoma (1); extranodal marginal zone lymphoma of mucosa-associated lymphoid tissue (9)
